Organism: Mus musculus
Source: miEAA, miRWalk GO mature

microRNAs (4):
- mmu-miR-136-5p
- mmu-miR-15a-5p
- mmu-miR-181b-5p
- mmu-miR-324-3p

microRNA set: GO0004331 fructose 2 6 bisphosphate 2 phosphatase activity
